# hsa-miR-764

Organism: Homo sapiens
Source: Harmonizome dataset TargetScan Predicted Conserved microRNA Targets
Set type: microRNA
Association: target gene-microRNA associations predicted using conserved miRNA seed sequences
Measurement: association by computational motif search

microRNA 764. microRNAs (miRNAs) are short (20-24 nt) non-coding RNAs that are involved in post-transcriptional regulation of gene expression in multicellular organisms by affecting both the stability and translation of mRNAs. miRNAs are transcribed by RNA polymerase II as part of capped and polyadenylated primary transcripts (pri-miRNAs) that can be either protein-coding or non-coding. The primary transcript is cleaved by the Drosha ribonuclease III enzyme to produce an approximately 70-nt stem-loop precursor miRNA (pre-miRNA), which is further cleaved by the cytoplasmic Dicer ribonuclease to generate the mature miRNA and antisense miRNA star (miRNA*) products. The mature miRNA is incorporated into a RNA-induced silencing complex (RISC), which recognizes target mRNAs through imperfect base pairing with the miRNA and most commonly results in translational inhibition or destabilization of the target mRNA. The RefSeq represents the predicted microRNA stem-loop. [provided by RefSeq, Sep 2009] (NCBI Entrez Gene Database, 100313838)

Genes (163):
RLF, CFAP90, MYNN, RORB, ATP1B4, SOS1, SMC6, ITPR1, KCTD11, NOL4L, GCNT2, TCAF1, BAIAP2L1, SOX5, DCAF7, WAC, FXYD1, ENAH, SAR1A, PNPO, ANKRD40, SALL2, GABBR2, GIT1, PDP2,
MARK4, PTPA, SMAD3, MAPK1, CALCR, CHIC1, NAT9, UBE2J1, NOVA1, SLC30A8, IPMK, UBE2Z, LBH, HEMK1, GNG12, AARS2, ETV5, NEXMIF, KALRN, FEZF1, ADAMTS16, TSHZ1, FOXA2, CDS1, POU6F1,
SNRPA, CDK13, RASGEF1B, CNOT6L, PYDC1, ZNF512B, STRN, PHRF1, SLC30A2, NUDT10, NAA15, TSHZ2, SCD, STRIP2, F13A1, POM121, METTL8, CAMK2D, BASP1, MAPK10, TGOLN2, WDR59, FBXO33, BLTP3A, RAP1GAP,
CYTH1, TBC1D9, SERPINF2, SAMD12, DNAJA2, GABARAPL1, CASZ1, SDC4, LMOD3, APBB2, GLOD4, RALBP1, PRDM5, FOXO4, HOOK3, SLC38A12, GLDN, MBD6, ACOT13, BRCA1, SPATA18, PACSIN1, TOP1, RARG, UBASH3B,
MYO10, SERINC5, SNAI1, TRIQK, PDLIM2, KPNA1, SASS6, SUSD5, FERRY3, GRSF1, C19orf12, SUV39H1, IGF2BP2, HVCN1, SPOCK2, YBX2, SURF4, SLC16A2, FXR1, KDM5C, MARCKSL1, INO80, IKZF4, LYRM2, PCBP2,
ELFN2, KANSL1, OLA1, SMG1, HIPK2, GLG1, COL23A1, GAS1, MBD1, ZDHHC9, HUNK, DEXI, IGF1R, MARK2, ACVR1B, EPHA10, RIMKLA, ESS2, PPME1, NXPH3, NSD1, KIF21B, SLC8A1, MAPK9, C2orf68,
ELAVL2, SYT7, VPS53, NTN1, SYNGAP1, PEAK1, MIEF1, TRABD2B, ADCYAP1R1, C1orf198, CSRNP3, RECQL5, PSKH1

Link: http://www.targetscan.org/cgi-bin/targetscan/vert_70/targetscan.cgi?mirg=hsa-miR-764
